Disease: short-rib thoracic dysplasia 14 with polydactyly
Species: Rattus norvegicus
Database: Alliance of Genome Resources disease annotations
Description: An asphyxiating thoracic dystrophy that has material basis in homozygous mutation in the KIAA0586 gene on chromosome 14q23.
Identifier: DOID:0110096
Synonyms: SRTD14
Parent terms: is a asphyxiating thoracic dystrophy; is a autosomal recessive disease
Evidence codes: IEA electronic annotation

Associated genes (1):
- Kiaa0586 (KIAA0586 homolog): implicated via orthology, IEA based on KIAA0586 (Hsa)
